GO term: chromosome passenger complex localization to kinetochore
Species: Gallus gallus
Database: Gene Ontology annotations
Description: A cellular protein complex localization that acts on a chromosome passenger complex; as a result, the complex is transported to, or maintained in, a specific location at the kinetochore. A chromosome passenger complex is a protein complex that contains the BIR-domain-containing protein Survivin, Aurora B kinase, INCENP and Borealin, and coordinates various events based on its location to different structures during the course of mitosis.
Identifier: GO:0072356
Synonyms: chromosomal passenger complex localization to kinetochore; CPC complex localization to kinetochore; CPC localization to kinetochore
Parent terms: is a protein-containing complex localization; is a protein localization to kinetochore
Aspect: biological process
Evidence codes: IBA biological aspect of ancestor; IEA electronic annotation

Genes annotated directly (1):
- RCC2 (regulator of chromosome condensation 2): involved in, IBA; IEA
